Organism: Drosophila melanogaster
Source: Alliance of Genome Resources curated wild-type expression

Genes expressed here (1):
- Or1a (Odorant receptor 1a): (larval stage, in situ reporter) PMID:19502424

Structure: larval antennal lobe glomerulus 1a
Glomerulus 1a is located at the dorsomedial edge of the larval antennal lobe (LAL). It lies dorsomedial to glomerulus 13a, and dorsomedial to glomerulus 74a. It is innervated by an axon from the larval olfactory receptor neuron Or1a (Masuda-Nakagawa et al., 2009).
Identifier: FBbt:00100416
Parent terms: is a embryonic/larval antennal lobe glomerulus
